Gene set: NR0B1-18358816-MESC-mouse
Species: Mus musculus (genes given as human orthologs)
Database: Harmonizome dataset ChEA Transcription Factor Binding Site Profiles
Study: PMID:18358816
Set type: transcription factor binding site profile
Association: gene-transcription factor binding site profile associations from low-throughput or high-throughput transcription factor functional studies
Measurement: association by data aggregation

Genes (1582):
JAGN1, C18orf32, TPD52, SCD5, ARHGAP22, USP44, ENPP4, MEN1, TAF8, RAD9A, GALT, ULK1, RCN1, HAUS4, ATG14, BMERB1, PPP1R16A, ITGAV, SETDB1, AVPI1, DALRD3, MTRF1L, DRC9, NT5DC3, CHRM4,
INTS3, ATP5F1E, DHCR24, STARD5, HESX1, CAVIN3, PIP4K2A, GSTT2, FTSJ1, FAM110A, ACO1, ATP11B, EVX1, DPH2, SULT4A1, GASK1B, PAX6, TMEM70, FBXO27, ZIC5, MRPS12, C16orf46, HNRNPH1, BCL2A1, TMEM161B,
SUN2, FGF18, KANK4, IL11RA, WFDC2, SZRD1, GATA6, C9orf152, TBXAS1, UQCRC1, SLC44A2, HLF, CD81, EFNB3, SLC7A3, GEMIN4, HES1, SYNGR3, ABCG2, RREB1, CALCOCO2, FBXL6, ERICH3, LMAN2, AP1G2,
SLC6A7, TEPSIN, SAMD4B, YWHAG, ZFP3, CYP4F3, MTSS1, DCUN1D3, NDUFS2, TRIB3, HEG1, UCK2, MAGI1, SATB1, SOX30, SLC29A2, HOXA11, SLC26A2, ATP5MG, INSYN1, SLC12A7, CMTM1, TUBB3, TOMM40L, PPP1R14B,
DPPA3, A2M, MOB4, ASH2L, IDH1, IRF2BPL, RAB18, MRPS23, CCNE1, WDFY3, LRRTM3, PIGW, AMPD3, PLSCR1, FSCN1, LHX5, RIPK3, ENAH, CDK2AP2, SERBP1, TLE6, ETV5, TEX36, VMAC, GLI1,
CAMK2G, TCF19, HPDL, NELFA, ELOVL6, CDH24, POU5F1, OGDH, ACTB, DNAJC27, NUP50, AGPAT1, KAT2A, TDRD3, ZNF106, HOXA2, DUSP4, B3GNT7, MSRB2, ESRRA, NTN1, SLC7A7, COMT, MAX, ICMT,
PEX2, UFD1, PLA2G15, GPSM3, PRDX3, FMNL1, SFTPD, SPPL3, SPRED2, RAB30, SLC28A1, NCK2, SMS, KHDRBS3, PARP6, CCDC57, AQP3, ANO6, PLD4, HOOK2, HYPK, BDNF, SMG1, CAVIN1, SPINT1,
SH3BP1, NRSN2, PGK1, SIX3, SPAG7, LEFTY2, ESRP1, CALU, KRT222, G0S2, OLFML2A, PLXNB1, TWSG1, ZKSCAN5, TMEM135, UPP1, NDRG4, METTL17, CHRNA4, RAF1, GPD1, TTLL6, MALL, ITPKA, TBC1D10B,
RPS14, STAT5A, ACP5, EMILIN1, MYL7, BCL9L, KHDC3L, ACYP2, TTC16, CLCF1, PTGES2, KCNS3, KIN, TNNT3, FNDC11, SLC68A1, CCDC187, SELENOK, DDIT3, EIF4E, PTCH1, TMEM11, RBM41, PKM, RSAD1,
C8orf74, CEP70, TGIF1, ZC3HAV1, REST, ZNF212, GBX2, PRDX6, PPP1R9B, RASGRP2, C19orf47, RAB12, MAP2, SP3, RPL23A, ADPGK, PBLD, AKAP19, E2F4, TINAGL1, SGPL1, EOGT, LY6G6C, HELLS, HSPA2,
PDPN, PAICS, BTF3L4, ATOH1, PEX5, SLC25A4, DDAH2, KCNU1, PHYH, METTL15, ATP6V0B, DNAJC4, ATXN7L2, NID2, TSPAN15, PIPOX, HOXA9, DPYS, ONECUT1, RFX4, MGAT3, PDLIM4, NCOR2, EZH1, HYAL1,
SLC6A6, USP10, E2F2, LRRC34, LEFTY1, DDAH1, ZNF616, ZFP42, TRIM34, TMX2, PSD, GRTP1, ACKR5, LETMD1, ABCB8, THNSL2, IFITM5, ZNF655, FLNB, PDGFA, EDN1, NDUFV2, TSPAN9, USP1, ATG101,
FBXO42, SUN1, IGFBP2, BAIAP2, TLX2, MESD, NWD1, VEGFC, HMMR, RBBP7, SNX18, VAT1, TSPAN17, SUMO3, OAZ2, SLC12A9, PLCB3, NADK, TICAM1, HS6ST2, ADGRG1, DNAI7, VPS11, MAPKAPK2, IFITM2,
CLPS, MRAS, SCN1B, MRM1, RYR2, TPRN, NECTIN3, RNF5, TFRC, UBE2C, FBXO15, HSD17B11, ALDH1L1, CDH1, ARV1, CCP110, MAFB, KCNN1, RITA1, CCDC93, IL6ST, RHD, HYAL3, HOXB4, SLC25A5,
CX3CL1, MPIG6B, MCEMP1, FAM181B, TULP3, MCRIP2, MGST3, MGRN1, PRMT8, ZFAT, RAB4B, EPS8L2, CAMK2N1, CASQ2, CCNT2, PCDH1, NFATC3, HMX3, HAS3, NKIRAS2, WRAP53, ELMO1, ZNF444, THBS2, PCOLCE,
NPHP4, CDKN1A, ADCY4, CORO2B, PIGQ, UBXN2A, TJP3, FOXD3, PLTP, LDHB, TRAP1, SLC5A11, SDHA, ACTG1, SPATA2L, TBC1D13, HHAT, IRX4, CELF2, TESK1, BCL3, CTDSP1, RPL37A, NEFL, DYRK3,
SMNDC1, NDST1, C1QTNF5, PICK1, RNF185, FGF4, LMBRD2, KLF9, HOXB13, PARP1, MREG, ATP6V0C, SHROOM3, MTUS1, EPHA10, BCAM, NUCKS1, HAND1, TMEFF1, GATD1, MFSD12, RTEL1, ANKRD39, PAK4, LRRC75B,
TRIM46, SELENOH, FBXO6, PPFIBP2, CD164, BANP, NRSN1, NKAIN4, RAB38, PPP1R10, OPTC, SLC4A9, ATP1B1, XRN2, RPAP1, KMT5C, FBXL19, CEND1, FGFBP1, KATNAL1, ZNF395, BRF1, GDF3, R3HDM1, MRPL52,
NR2E3, PTCD3, STK38, PCDHGC4, DNER, ASB16, SF3B4, TONSL, MCL1, ACTR6, GADD45G, SLC16A6, ZMYND8, ETFRF1, TRAM2, ANP32A, YPEL2, PAFAH1B3, H3C11, ARRB1, MACO1, SPSB4, MBTPS2, DDX54, EPCIP,
ADGRE5, C1QC, TAB1, EPHB4, GRAMD2A, GFER, TXNDC12, HEXIM1, PDIA5, SULF1, LMBR1, IFFO2, MSC, HEMK2, PBX2, BCAT2, TJP2, DUSP1, TSSK3, DHRS3, ACCS, SPRY4, SHF, CFC1, PAK1IP1,
RB1CC1, GID8, KYAT3, NEK2, CDCP2, KCNS2, IDUA, KYAT1, ZMYND12, MAP2K3, NBL1, RNASEH2B, APOA2, ASNS, TNFAIP8, PLEKHG2, EVL, SCARB2, NKAIN3, TTPA, USP21, ZNF704, TK1, GYS1, BBOF1,
SLC41A1, SPTBN2, ZFYVE28, SPARC, MYL11, GOT2, SCD, TUFT1, RHOA, JARID2, NDC1, FAHD1, FBXO31, CREB3, DSN1, RERG, TANGO2, IRF6, LYRM1, DST, ALPL, SMAD7, ADAMTS4, C1QA, COX14,
IP6K1, PLIN3, ARL6IP5, CRABP2, NXPH3, UCHL1, SPMAP1, EMC10, SDHB, SLC39A4, SLC44A3, OAT, CRK, ETFDH, FABP3, VIM, MYO5A, COBLL1, SIVA1, AP5S1, SPP1, PMEPA1, MYH9, ABCG1, ATP5MC3,
TDH, BHLHE40, HS6ST1, CCT4, CA5A, SNCG, ENPP7, EPHA2, NKG7, ATP5F1A, GABPA, SARS2, SMAP2, G2E3, POU3F1, SOCS2, MLLT6, PATL1, NET1, TNFRSF13C, SMARCD2, HADH, CYP2S1, PDPK1, FXYD2,
UCK1, CD55, STMN3, ENOPH1, ZNF526, FOXH1, PURA, CABLES2, NEUROD1, MSH6, SLC2A3, PPIF, ARHGEF19, UGT1A5, AMMECR1L, USP43, CKS2, MPHOSPH8, SPATS1, C20orf96, MZF1, GJB3, SNX11, RAC2, TMEM39A,
SERTAD3, PPIL2, SURF6, ACO2, PHF5A, MAP1LC3B, PTF1A, FOXA1, COL4A2, SAMM50, MOCOS, UHRF2, SDHD, CALR, EPB41, STAC2, JADE2, MSX2, EYA1, BASP1, ROR1, SGK1, HSPA5, INHA, GUCA2A,
DISC1, LDLRAD4, CITED2, GRN, STRA8, GZMM, H2AX, SEMA4G, SPIRE2, SLC11A1, RBM14, CNGA1, RIGI, PTGFRN, MTNR1A, UBOX5, CDCA3, VCL, TLE5, WWOX, OSR2, THRA, MEF2D, DDIT4L, MPND,
C17orf67, EIF1, CBX7, SLC13A2, BIRC2, GAD1, GSE1, PARVB, CHD9, NRG4, PIKFYVE, SECISBP2, WNT8A, NUFIP2, SLC47A1, SUSD2, VWA3A, LIPH, FREM2, RNF44, FAAH, KAT7, ASAP3, SPRY2, MEX3C,
ERP44, PABPC4, MB, MAT2A, RPL19, PTTG1IP, ZNF593, CASP3, RNASEH2A, ACKR3, LY75, ARL5B, STK35, WSB2, USP48, DNAH14, PIM1, ARF1, DBF4, SLCO4A1, EPHA4, CA3, TTL, LPIN1, CSRNP1,
NDUFAF3, MECOM, SAMTOR, ACADM, ZNF280C, ERAS, PROP1, TIMM8B, SPINDOC, RAD23A, UNC13A, SLC23A2, CACNB1, FAM91A1, LOC102723903, MIEF2, C3orf62, SDHC, RAX, TBX20, WNT16, CMAS, ARHGAP9, TFCP2L1, ETV4,
CFAP100, TMEM37, CRISPLD2, TRMT61A, PGAM1, ECHDC2, UBALD2, F13B, CXCR4, PCNX4, SRP14, CTSB, FGF5, GBP5, ELMOD3, NUMBL, EPHB3, HIVEP3, UFM1, HMGCR, AMACR, SIX2, HK3, SYNGR4, MTIF3,
FASTKD5, TSC22D4, KLHL21, PPP4R3A, MYBL2, RMND5B, PCDHGC5, JAKMIP1, NFIB, GBP1, NFKBIA, NPTX2, SREBF2, METTL26, TRH, GPC4, MSMO1, SHC4, PEF1, ATAD2B, CMKLR2, GOLM1, TBL1X, HEXB, MAPK4,
HLA-A, HES3, ZCCHC7, COX10, VEGFB, SLC35F2, HNRNPDL, PGM2, TGIF2, FGR, PCCB, FLRT3, CDC34, CXCL14, EMB, PYGM, PPP1R14D, NFE2L2, SLC39A14, TP53INP2, FUBP3, EIF3L, ID3, MKRN1, GRHL3,
NUDT4, MOV10, LYPLA1, BRK1, RNF4, SLC44A4, SLC19A3, ZNRD2, ADGRA2, CD180, REEP3, TM7SF2, ARL15, ACADS, ISLR2, ATP5MC1, LMLN, KANSL3, ATG2A, FBLN1, ZNF146, BRD2, PBXIP1, FRYL, PTGER1,
GAD2, AK1, TBL1XR1, LPP, COBL, FLII, APOBEC1, RTL8B, FOLR1, SORBS1, FBXL15, PDCL3, COX5B, ANKLE2, TNFSF13, ZNF428, JUNB, GPA33, HCK, PHTF2, KISS1, SLC25A36, KMO, TRIM62, PIP5K1C,
OTX2, ASIC4, SPIC, H1-1, IGF2BP3, SPC24, ITPK1, SLIT2, IZUMO4, NAA80, NCEH1, SIRPA, FBXO39, TSEN34, STRM, RNF10, STMN1, EMC8, ADIPOR2, ZFP57, SLC20A1, ACP6, TRPT1, HADHA, RCAN1,
NUDT19, ALG13, SLC6A1, PDXK, PPOX, OCEL1, OGT, CRIPTO, ASPM, PHACTR1, GSTM2, AHDC1, SLC26A9, ZNF205, FOS, STAP2, CCDC85A, TTK, IRAG2, SOX15, SPC25, UTRN, TEX264, CBX1, CASTOR1,
NACA, DHX35, CDC7, ABHD11, LRPPRC, COA5, PSMD13, RYBP, TRIM7, CYB5R5, NOLC1, NDUFAF5, NDOR1, TMCO4, TRAPPC5, FAM13C, SERF2, DNAAF9, CCN2, NSUN4, HSPA14, MLLT11, TCF3, PCGF1, FCHSD2,
SULF2, BDKRB1, NECTIN1, EIF4EBP3, MMP11, POU2F3, PRPS1, HAGH, AKAP8, MBP, UTF1, SHMT1, IL17RD, TNIP1, TLNRD1, SPRED1, RASA4, MME, PIGV, TUBB2B, FN1, PDK1, PPDPF, ZFR2, EXOC3L1,
ASXL1, PPM1K, TMEM131, CCDC127, SUSD6, MEOX1, GJB4, CALHM2, CABCOCO1, SH2B3, FASTKD1, NEUROG2, ELL3, CCKAR, CST3, ZSCAN10, KNG1, SRC, ISL1, MAGI3, SMC3, DCLK2, ABHD3, SOS1, RNF2,
BGLAP, SFRP1, ICAM1, HOXC10, TLR3, RUNDC3A, NDUFB4, CABP1, PTPN12, ARMCX1, SBNO2, STK11, CDC42EP3, HADHB, LURAP1L, GNA13, BCL11B, RPA2, RTP4, CPT1A, RELL1, PDIK1L, APOE, PTGR2, NDUFS7,
EEIG1, KIFC3, ATAT1, NOCT, S1PR2, SALL4, BMP4, SYNCRIP, SET, DHCR7, COX6C, ISCA1, SLC7A9, UQCR10, MFRP, RPL17, ANKRD6, LDB1, CDK5R2, APOC1, SLC25A3, TSC2, AKAP12, GLIS2, SLC6A8,
KLK3, MAN1B1, PNRC2, TUBA3C, STEAP3, PSMB3, NOTCH4, CPSF4L, ETFA, BLVRA, SOX7, SLC29A1, KIF18A, KLHDC7A, GCN1, ANKMY2, TLE2, WNT11, OAS1, EBF2, HAUS1, EHD1, C1QTNF6, C16orf54, MAG,
ATP2A2, ELAVL2, GLRX2, C1QL1, FOXM1, MOBP, PDHB, SHCBP1L, DLL4, IRF9, KLK15, CRKL, TBX10, TP53INP1, DPYSL4, PLK3, GATAD2A, AKAP1, SATB2, AFMID, PHF24, THRAP3, RNASE4, TAL1, UBA3,
OLIG2, FRS2, RLIM, PPP1R3B, CNN3, CDIN1, CCDC68, DPH3, BTG2, REN, HOXC12, STUB1, KCNH2, MRPL37, PORCN, TXLNG, SCARA5, PSRC1, ATP10D, VDAC1, KCNH3, RCOR2, ADCY1, ST8SIA1, SALL2,
DDIT4, IMPA2, MPST, GCAT, SLC12A4, BRWD1, HS3ST3B1, TIGAR, SCRT1, TM4SF5, ANO9, RAB20, NODAL, RBPMS2, EPHB2, MVP, SEPSECS, MYNN, PGAP6, ATP1A3, ZNF148, CDH3, H1-0, OXNAD1, CERS6,
TCN2, SRMS, FEM1B, CTBP2, SARS1, DENND2B, TRIM8, SGO1, FTSJ3, B4GALT6, GMFG, ASS1, SLC4A8, BZW2, SLC15A1, HIVEP1, GAPDH, MSRA, COQ5, GRPEL1, CCDC60, WIZ, MMP23B, CABYR, CCN1,
NADSYN1, DGKZ, SOCS3, ATP1A1, ZBTB40, TCEA1, CLTC, GGT1, RABIF, MIS18BP1, MB21D2, KDM5B, CDKN1B, LIFR, RNF135, SLC25A40, SNRNP200, ANKRD52, PAGR1, PHC1, CHPT1, PRIMPOL, TMC8, KCNH7, SLC52A3,
CPLX1, LAMC2, KIT, RAB3IL1, MYH14, ADO, MATCAP1, UBC, PSEN2, FOXO1, AGTRAP, ZFP28, SLC37A2, COMTD1, TAGLN2, HCST, NDUFA12, BEST3, DPYSL2, MIB2, EPHX2, CDC25A, SAA3P, NR0B1, ATN1,
ATPAF1, MLXIPL, RPS10, PRAF2, TOB1, POU2F1, OAS2, PPIP5K1, CNTN2, NOTCH3, RHEBL1, NAV1, RNASEL, RPL36, METTL23, CCR6, MTVR2, CHCHD10, EDN2, RPP25, PAFAH2, SEMA4D, NEUROG1, GOT1, INVS,
SRD5A3, BMF, SLC19A2, ATG10, NSUN6, CEPT1, OXT, MSI2, PCDHB13, MASP2, DOCK1, CAPNS1, MYCN, DUSP3, LRRN2, HMG20B, JAK3, DRAM2, UBE2T, TCEA3, ARSA, AP1S1, NINL, LYRM9, SLC30A3,
GPR12, TBXT, KIFC1, MYBPH, DNMT3A, SFMBT2, GNA12, MMP14, ENTPD5, NYAP1, RANGRF, RDH5, ATP5PO, C11orf91, SUMO2, GSTA2, DYNC2I2, H2AC25, DNAJC21, ALKBH7, CDKL3, KLF2, HINFP, ARMC12, PGLYRP1,
PDLIM1, RTL8A, DIPK1B, CIAO3, H2AC11, GDAP1L1, NRP1, BSDC1, ADAM19, RAB34, TRIM25, PAQR4, RARG, PARK7, GHDC, HSPA9, DIDO1, ALDH1B1, MPZ, ID1, STYXL2, HSPA12A, EMG1, COX20, SDR9C7,
MED19, ZNF394, PTDSS2, ATP5F1C, BAZ2A, IGF2R, CD38, TBX3, MYO7B, USE1, NACC2, EIF4E1B, NANOS3, CCHCR1, LRRC2, GSTA4, TP53, H4C1, LAMA1, SOX13, DIXDC1, RGS14, PPTC7, TTYH3, LAPTM5,
RIN2, TMEM253, GRSF1, ATP5PF, FUNDC1, PDGFC, DGKE, RASSF1, SACM1L, TFAP2C, IFITM1, BECN1, ECT2, PSAP, PLEKHG3, GSTP1, PFKP, KCNF1, USP5, PGLS, PLA2G10, C22orf15, PDGFRB, RAI1, LGR6,
SEC61G, SHISA2, GRK3, PCDH8, SNX10, RETSAT, TNRC18, SLC25A1, ATP5F1B, TAAR2, KDM2B, SLC3A2, PLEKHF1, NMT2, ACTRT3, DUSP6, COX5A, PADI2, NOXO1, CDK6, LY6G6E, AARD, CDC42EP4, NOSTRIN, PPP2R5B,
TMEM177, RHBDD2, TIMM22, OPLAH, FZD10, GPRC5A, CDC45, AGER, STMN2, SH2B1, RND3, TBC1D9, NKX2-2, SLC27A2, TMEM143, FLCN, UBE2B, DLGAP3, AMT, GPR139, TMEM145, SEPHS2, FYRD1, SEMA4B, ZIC2,
RHOF, CDK5RAP1, GTPBP4, UNC50, TCAM1P, SLC9A2, DYNLT4, SLC25A39, U2SURP, ANKRD37, MICOS13, FBN2, GABBR1, CFP, MBOAT7, CTSF, CIDEC, CSRP1, PDE6A, BAK1, ID2, FRAT1, RARB, DUSP12, NKX2-3,
TTC24, GLUL, GMNN, MTMR12, DEDD2, PLEKHG5, SOX2, TCL1A, RND2, ANKRD10, TP53BP1, RAB8A, RUVBL2, ERO1A, GNPNAT1, AQP5, GNA11, PARP16, OTOP1, FGF1, ARHGAP12, PPP1R15B, PRDX2, ENO1, PPCS,
HSP90AB1, NOTCH1, ZFP36L1, SIRT3, DLL1, TCP11, RNF182, AARS2, SNAP23, TLE3, FLT3, SCGB3A1, MPZL1, IST1, TMEM60, CDX1, EPHX3, TMEM38A, GSC, TMC6, SLC44A1, EVA1A, RPL7A, TXNRD2, KLK1,
ABCC5, CD37, PHETA1, TICRR, RPS6KA3, HMGA1, PKIA, PCDHB12, ENPP3, RIF1, KIRREL2, NFATC4, PTGER2, AMDHD2, ADRA2A, LY6G6D, GJB5, MIDN, KRT17, NCBP3, DZIP1, PDGFB, DGCR8, CYRIB, NDUFB6,
TAGLN3, BNIP1, MT3, CCDC38, TCF15, CKB, H3C1, ABHD17C, DENND2C, PLIN2, PITPNM1, RBBP5, TFPI, RUSC2, FBXO44, FANCD2OS, SESN2, HROB, LASP1, UTP11, ZFP36, ZMAT5, SMIM7, ATCAY, MMP9,
CDNF, SKOR1, TMOD3, NIBAN1, LPAR4, WASF3, ANKRD9, ATG9B, TIPARP, PANK1, NABP1, CTNNA1, SLC2A9, ENC1, TMEM14C, RDX, PM20D1, INAVA, ENSA, GPR152, DEDD, PER2, RPS26, CERKL, HDAC7,
CCDC87, GIPC2, H2BC26, MPC1, SLCO5A1, NANOG, FBXO2
